regulation of MAPK cascade (GO:0043408)
Rattus norvegicus, miEAA, GO Annotations indirect mature

microRNAs (3):
rno-miR-195-5p, rno-miR-19b-3p, rno-miR-34a-3p
